Keratinocyte, Skin
Homo sapiens, CellMarker 2.0

Cell Ontology: CL:0000312
Papers: Distinct functional interactions of human Skn-1 isoforms with Ese-1 during keratinocyte terminal differentiation. The Journal of biological chemistry 2003 (PMID 12624109) | Cutaneous human papillomavirus E7 type-specific effects on differentiation and proliferation of organotypic skin cultures. Cellular oncology : the official journal of the International Society for 2009 (PMID 19478389) | The CD44+ ALDH+ population of human keratinocytes is enriched for epidermal stem cells with long-term repopulating ability. Stem cells (Dayton, Ohio) 2013 (PMID 23335266) | Construction of tissue engineered skin with human amniotic mesenchymal stem cells and human amniotic epithelial cells. European review for medical and pharmacological sciences 2015 (PMID 26698261) | Directed differentiation of human embryonic stem cells into keratinocyte progenitors in vitro: an attempt with promise of clinical use. In vitro cellular & developmental biology. Animal 2016 (PMID 27496193) | Tubular cell and keratinocyte single-cell transcriptomics applied to lupus nephritis reveal type I IFN and fibrosis relevant pathways. Nature immunology 2019 (PMID 31110316) | Single-cell transcriptomics combined with interstitial fluid proteomics defines cell type-specific immune regulation in atopic dermatitis. The Journal of allergy and clinical immunology 2020 (PMID 32344053) | Second-Strand Synthesis-Based Massively Parallel scRNA-Seq Reveals Cellular States and Molecular Features of Human Inflammatory Skin Pathologies. Immunity 2020 (PMID 33053333)
Tissue: Skin
Condition: normal

Marker genes (18):
- TFRC (transferrin receptor): reported as CD71; experiment (PMID 23335266)
- HOXB2 (homeobox B2): reported as K8; experiment (PMID 26698261)
- KRT14 (keratin 14): reported as CK14; experiment (PMID 19478389, 27496193, 34380039, 34707088, 34912121)
- DEFB1 (defensin beta 1): experiment (PMID 35464471)
- KRT2 (keratin 2): experiment (PMID 31110316)
- SPRR2A (small proline rich protein 2A): experiment (PMID 12624109)
- FASN (fatty acid synthase): experiment (PMID 34707088)
- GJB2 (gap junction protein beta 2): experiment (PMID 34707088)
- Integrin beta-1: experiment (PMID 26698261)
- ALDH: experiment (PMID 23335266)
- KRT1 (keratin 1): experiment (PMID 32344053, 33053333, 34707088, 34912121, 35464471)
- CD44 (CD44 molecule (IN blood group)): experiment (PMID 23335266)
- ATP1B1 (ATPase Na+/K+ transporting subunit beta 1): experiment (PMID 34707088)
- Integrin alpha-6: experiment (PMID 23335266)
- KRT15 (keratin 15): experiment (PMID 34707088)
- KRT19 (keratin 19): reported as K19; experiment (PMID 26698261)
- KRT5 (keratin 5): experiment (PMID 34936223)
- UBE2C (ubiquitin conjugating enzyme E2 C): experiment (PMID 34707088)
